# WAY-269287

Organism: Homo sapiens
Source: Probes & Drugs

Targets (12):
- ALDH1A1 (aldehyde dehydrogenase 1 family member A1): biochemical pActivity 4.5
- CYP2C19 (cytochrome P450 family 2 subfamily C member 19): biochemical pActivity 4.95
- CYP2C9 (cytochrome P450 family 2 subfamily C member 9): biochemical pActivity 5.65
- CYP3A4 (cytochrome P450 family 3 subfamily A member 4): biochemical pActivity 5.4
- HPGD (15-hydroxyprostaglandin dehydrogenase): biochemical pActivity 4.6
- HTT (huntingtin): biochemical pActivity 4.45
- KDM4E (lysine demethylase 4E): biochemical pActivity 4.55
- MAPT (microtubule associated protein tau): biochemical pActivity 4.8
- NPSR1 (neuropeptide S receptor 1): biochemical pActivity 5.0
- PKM (pyruvate kinase M1/2): biochemical pActivity 5.1
- PTPN11 (protein tyrosine phosphatase non-receptor type 11): biochemical pActivity 4.7
- RORC (RAR related orphan receptor C): biochemical pActivity 4.75
